Organism: Homo sapiens
Source: MSigDB 2026.2.Hs, GO biological process

Members (32):
- AKTIP (AKT interacting protein)
- AURKA (aurora kinase A)
- BAX (BCL2 associated X, apoptosis regulator)
- BMP4 (bone morphogenetic protein 4)
- CCRL2 (C-C motif chemokine receptor like 2)
- DDX11 (DEAD/H-box helicase 11)
- DNAJB2 (DnaJ heat shock protein family (Hsp40) member B2)
- DTX3L (deltex E3 ubiquitin ligase 3L)
- EFHB (EF-hand domain family member B)
- GOLGA2 (golgin A2)
- GSK3B (glycogen synthase kinase 3 beta)
- GTF2F1 (general transcription factor IIF subunit 1)
- IDE (insulin degrading enzyme)
- ITGB1BP1 (integrin subunit beta 1 binding protein 1)
- LDLRAP1 (low density lipoprotein receptor adaptor protein 1)
- MAPK8 (mitogen-activated protein kinase 8)
- MITD1 (microtubule interacting and trafficking domain containing 1)
- NES (nestin)
- NVL (nuclear VCP like)
- PSME3IP1 (proteasome activator subunit 3 interacting protein 1)
- PTPRF (protein tyrosine phosphatase receptor type F)
- RACK1 (receptor for activated C kinase 1)
- RAPGEF2 (Rap guanine nucleotide exchange factor 2)
- RARRES2 (retinoic acid receptor responder 2)
- ROCK1 (Rho associated coiled-coil containing protein kinase 1)
- SLPI (secretory leukocyte peptidase inhibitor)
- STYX (serine/threonine/tyrosine interacting protein)
- SYMPK (symplekin scaffold protein)
- TMC8 (transmembrane channel like 8)
- TRIM21 (tripartite motif containing 21)
- USP9X (ubiquitin specific peptidase 9 X-linked)
- XIRP1 (xin actin binding repeat containing 1)

Gene list: GOBP_REGULATION_OF_PROTEIN_BINDING
regulation of protein binding
Exact source: GO:0043393
